Relations of Homo sapiens HSP90B2P in curated interaction databases, through Pathway Commons

HSP90B2P interacts with CAPN3 (BioGRID) [PMID 33961781]; CIT (BioGRID) [PMID 31586073]; CUL3 (IntAct) [PMID 21145461]; CUL5 (IntAct) [PMID 21145461]; DLD (IntAct) [PMID 29128334]; DPF2 (BioGRID) [PMID 28533407]; HSD17B10 (IntAct) [PMID 29128334]; HSP90B1 (IntAct/BioGRID) [PMID 30021884]; KIF14 (BioGRID) [PMID 31586073]; PLD3 (BioGRID) [PMID 35007762]; PLD4 (BioGRID) [PMID 35007762]; PLD6 (BioGRID) [PMID 35007762]; PTPRO (BioGRID) [PMID 28675297]; SYNJ2BP (BioGRID) [PMID 31536960]; VCP (BioGRID) [PMID 23383273]; VIRMA (BioGRID) [PMID 29507755].